interstitial cell of Cajal differentiation
Danio rerio, ZFIN single-gene phenotypes, by affected structure or process

The process in which a relatively unspecialized cell acquires specialized features of an interstitial cell of Cajal. An interstitial cell of Cajal is an intestinal neuroepithelial cell that serves as a pacemaker to trigger gut contraction.

Identifier: GO:0061453
Parent terms: is a neuroepithelial cell differentiation; is a intestinal epithelial cell differentiation
Aspect: biological process

Genes whose perturbation gives this phenotype (1):
- med24 (mediator complex subunit 24): (delayed) med24<w24/w24> ZDB-PUB-151222-17
